Cell type: Platelet, Liver
Species: Homo sapiens
Database: CellMarker 2.0
Cell Ontology: CL:0000233
Papers: Oxaliplatin-based chemotherapy induces extravasated platelet aggregation in the liver. Molecular and clinical oncology 2015 (PMID 26137266) | Von Willebrand Factor Deposition and ADAMTS-13 Consumption in Allograft Tissue of Thrombotic Microangiopathy-like Disorder After Living Donor Liver Transplantation: A Case Report. Transplantation proceedings 2017 (PMID 28651806)
Tissue: Liver
Condition: normal

Marker genes (1):
- GP1BA (glycoprotein Ib platelet subunit alpha): experiment (PMID 26137266, 28651806)
